# autosomal recessive spinocerebellar ataxia 34

Organism: Mus musculus
Source: Alliance of Genome Resources disease annotations
Evidence codes: IEA electronic annotation; TAS traceable author statement

An autosomal recessive cerebellar ataxia that has material basis in homozygous mutation in the CA8 gene on chromosome 8q12.1.

Associated genes (1):
- Ca8 (carbonic anhydrase 8): implicated, TAS (Ca8<wdl>) PMID:26586559 | implicated via orthology, IEA based on CA8 (Hsa)

Identifier: DOID:0070558
Synonyms: CAMRQ3; CAMRQ syndrome 3; cerebellar ataxia and mental retardation with or without quadrupedal locomotion 3; cerebellar ataxia, impaired intellectual development, and dysequilibrium syndrome 3; CEREBELLAR ATAXIA, INTELLECTUAL DISABILITY, AND DYSEQUILIBRIUM SYNDROME 3; cerebellar ataxia, mental retardation, and disequilibrium syndrome 3
Parent terms: is a autosomal recessive cerebellar ataxia; is a cerebellar ataxia, impaired intellectual development, and dysequilibrium syndrome
